C3orf18 (Homo sapiens): relations recorded in curated interaction databases

C3orf18 interacts with ARFGEF2 (BioGRID) [PMID 33961781]; ARMH3 (BioGRID) [PMID 33961781]; ATP13A1 (BioGRID) [PMID 33961781]; ATP2B2 (BioGRID) [PMID 33961781]; ATP2B3 (BioGRID) [PMID 33961781]; ATP2B4 (BioGRID) [PMID 33961781]; ATR (BioGRID) [PMID 33961781]; BTAF1 (BioGRID) [PMID 33961781]; BZW2 (BioGRID) [PMID 33961781]; CCDC115 (BioGRID) [PMID 33961781]; CIP2A (BioGRID) [PMID 33961781]; CISD2 (BioGRID) [PMID 33961781]; CKAP5 (BioGRID) [PMID 33961781]; COG1 (BioGRID) [PMID 33961781]; COG2 (BioGRID) [PMID 33961781]; COMMD2 (BioGRID) [PMID 33961781]; DCUN1D5 (BioGRID) [PMID 33961781]; DDX39A (BioGRID) [PMID 32393512]; DIAPH3 (BioGRID) [PMID 33961781]; DNAAF5 (BioGRID) [PMID 33961781]; DYM (BioGRID) [PMID 33961781]; DYNC2H1 (BioGRID) [PMID 33961781]; ECPAS (BioGRID) [PMID 33961781]; EIF2B1 (BioGRID) [PMID 33961781]; EIF2B2 (BioGRID) [PMID 33961781].
C3orf18 interacts with EIF2B3 (BioGRID) [PMID 33961781]; EIF2B4 (BioGRID) [PMID 33961781]; EIF2B5 (BioGRID) [PMID 33961781]; ELMO2 (BioGRID) [PMID 33961781]; EMC7 (BioGRID) [PMID 33961781]; EXOC1 (BioGRID) [PMID 33961781]; EXOC5 (BioGRID) [PMID 33961781]; EXOC6 (BioGRID) [PMID 33961781]; EXOC6B (BioGRID) [PMID 33961781]; EXOC7 (BioGRID) [PMID 33961781]; FAM91A1 (BioGRID) [PMID 33961781]; FAR2 (BioGRID) [PMID 33961781]; GEMIN4 (BioGRID) [PMID 33961781]; HEATR3 (BioGRID) [PMID 33961781]; HMGCR (BioGRID) [PMID 33961781]; INTS1 (BioGRID) [PMID 33961781]; INTS4 (BioGRID) [PMID 33961781]; IP6K1 (BioGRID) [PMID 33961781]; IPO11 (BioGRID) [PMID 33961781]; KIF14 (BioGRID) [PMID 33961781]; KLHL42 (BioGRID) [PMID 33961781]; KNTC1 (BioGRID) [PMID 33961781]; LANCL2 (BioGRID) [PMID 33961781]; LRBA (BioGRID) [PMID 33961781]; LRP11 (BioGRID) [PMID 33961781].
C3orf18 interacts with LTN1 (BioGRID) [PMID 33961781]; MAGT1 (BioGRID) [PMID 33961781]; MAPK8 (BioGRID) [PMID 33961781]; MAPK9 (BioGRID) [PMID 33961781]; MDN1 (BioGRID) [PMID 33961781]; MFN2 (BioGRID) [PMID 33961781]; MSTO1 (BioGRID) [PMID 33961781]; MTOR (BioGRID) [PMID 33961781]; NCAPD3 (BioGRID) [PMID 33961781]; NCAPG (BioGRID) [PMID 33961781]; NCAPH2 (BioGRID) [PMID 33961781]; NF1 (BioGRID) [PMID 33961781]; NOP9 (BioGRID) [PMID 33961781]; ORC5 (BioGRID) [PMID 33961781]; PDS5A (BioGRID) [PMID 33961781]; PDS5B (BioGRID) [PMID 33961781]; PEX19 (BioGRID) [PMID 33961781]; PI4KA (BioGRID) [PMID 33961781]; PLAA (BioGRID) [PMID 33961781]; PPP2R5E (BioGRID) [PMID 33961781]; PRKDC (BioGRID) [PMID 33961781]; PRMT3 (BioGRID) [PMID 33961781]; PRMT9 (BioGRID) [PMID 33961781]; PRORP (BioGRID) [PMID 33961781]; PTPN1 (BioGRID) [PMID 33961781].
C3orf18 interacts with RAB5B (BioGRID) [PMID 33961781]; RINT1 (BioGRID) [PMID 33961781]; SAAL1 (BioGRID) [PMID 33961781]; SACS (BioGRID) [PMID 33961781]; SEC63 (BioGRID) [PMID 33961781]; SGPL1 (BioGRID) [PMID 33961781]; SLC39A11 (BioGRID) [PMID 33961781]; SMG1 (BioGRID) [PMID 33961781]; SNX27 (BioGRID) [PMID 33961781]; SOS1 (BioGRID) [PMID 33961781]; SPAG9 (BioGRID) [PMID 33961781]; STAG2 (BioGRID) [PMID 33961781]; STAT1 (BioGRID) [PMID 33961781]; TARBP1 (BioGRID) [PMID 33961781]; TBC1D9 (BioGRID) [PMID 33961781]; TGFBRAP1 (BioGRID) [PMID 33961781]; THADA (BioGRID) [PMID 33961781]; TIMELESS (BioGRID) [PMID 33961781]; TKFC (BioGRID) [PMID 33961781]; TMEM199 (BioGRID) [PMID 33961781]; TMEM38B (BioGRID) [PMID 33961781]; TNPO2 (BioGRID) [PMID 33961781]; TNPO3 (BioGRID) [PMID 33961781]; TOP3B (BioGRID) [PMID 35748872]; TSC2 (BioGRID) [PMID 33961781].
C3orf18 interacts with TTI1 (BioGRID) [PMID 33961781]; UBE4A (BioGRID) [PMID 33961781]; UFL1 (BioGRID) [PMID 33961781]; USP22 (BioGRID) [PMID 33961781]; USP24 (BioGRID) [PMID 33961781]; UTP20 (BioGRID) [PMID 33961781]; VAPA (BioGRID) [PMID 33961781]; VPS11 (BioGRID) [PMID 33961781]; VPS18 (BioGRID) [PMID 33961781]; VPS8 (BioGRID) [PMID 33961781]; XPO4 (BioGRID) [PMID 33961781]; XPO6 (BioGRID) [PMID 33961781]; XPO7 (BioGRID) [PMID 33961781]; ZW10 (BioGRID) [PMID 33961781].